Gene list: gallstone
Species: Homo sapiens
Database: Harmonizome dataset GeneRIF Biological Term Annotations
Description: Solid crystalline precipitates in the BILIARY TRACT, usually formed in the GALLBLADDER, resulting in the condition of CHOLELITHIASIS. Gallstones, derived from the BILE, consist mainly of calcium, cholesterol, or bilirubin. (Experimental Factor Ontology, EFO_0004210)
Set type: biological term
Association: gene-biological term associations from literature-supported statements describing functions of genes
Measurement: association by literature curation

Genes (45):
ACAT2, SCARB1, UGT1A1, FABP6, IL18, SLCO1A2, ABCG5, SLC10A2, LRP2, LEP, APOB, PLA2G2A, VIP, SLCO1B1, HNF1A, CCK, CDHR5, CETP, CYP8B1, ABCB4, FGFR4, APOBEC1, ABCG8, GAST, LRPAP1,
SLC51B, ADRB3, NR1H3, SPP1, APOC1, PPARG, SREBF2, MUC5AC, SLC51A, EGFR, APOC3, CUBN, APOE, RBP4, ABCB11, APOA1, CCKAR, NPC1L1, MLN, CYP7A1
